Transcription factor: GRF6 (AT2G06200) (part 2 of 2)
Species: Arabidopsis thaliana
Database: AGRIS AtRegNet

DAP-seq targets, PMID 27203113, continued:
AT4G35820, GH9A3, AT5G35698, AT3G19035, AT4G11440, TRM19, AT4G24160, AT3G55420, SOB5, SYP32, AT1G14345, AT2G13840, AT5G35370, RRF, AT3G02890, AT5G63940, AGL104, AT5G41100, HIPL2, AT2G33440, AT4G33666, AT5G42140, AT1G49590, AT3G45440, AT4G24410,
AT2G43371, AT1G24290, AT2G40290, AT5G16800, AT2G24130, UGT74F1, AT3G45242, HSP91, IAA18, AT1G64610, AT2G13690, ATCAD4, AT3G28923, AT5G06010, EDA5, AT5G24650, AT3G23450, LHCA2, AT4G31660, AT4G38260, AT3G60850, RRC1, REN1, AT2G34250, AT3G46960,
TCP5, PRPL28, AT5G11960, AT1G74088, RSL2, ASIL2, UKL2, AT5G18755, AT3G23080, CKX1, AT5G27710, AT1G14430, AT1G32385, AT2G21630, IAA7, AT3G20430, AT3G12930, AT2G21230, UMAMIT11, XIP1, CCT2, AT1G20760, CRK27, EMB1467, AT2G17740,
ACBP5, AT5G10950, AT5G20290, AGL87, CKI1, SEC6, FRO2, CLC-C, AT5G02890, AT2G21290, SAUR28, QWRF3, GYRA, AT2G20210, SAR1, EMB2762, AT3G08840, NP2, AT4G22250, AT5G12040, AT4G00040, AT2G33390, TRFL2, AT3G02250, AT5G55840,
AT4G09060, AT5G60370, AT2G25780, AT4G14622, XTH19, AT5G11700, HA9, SKdZeta, AT3G29420, AT2G04235, ARF2, AT1G29470, AT4G26095, PUT1, HDA9, AT1G75210, AT3G12030, LOG1, AT3G63240, AT1G60990, AT3G17998, UKL3, AT5G55560, AT2G25280, AT3G19790,
AT1G26610, CRK28, TPR15, AT3G58260, LAP3, SCPL32, ACO3, LON1, IAA9, CRN, INO80, ERDL6, AT2G34170, AT2G32000, AT5G58375, ARA-2, GLDH, AT5G50136, RR18, AT5G24352, AT2G33890, MGP2, AT4G06654, PLE, AT3G47890,
EFR, PAP26, AT2G21860, FBS3, AT1G48570, AT3G44190, AT4G28080, AT3G23540, GH9B7, SPA3, AT4G17000, AT3G27965, AT3G56750, CYP707A2, CYP76C8P, AT3G02070, AT5G26680, AT5G45000, GLN1.3, FKBP15-1, CFM3A, AT1G21470, CNGC5, AT1G14120, AT3G13160,
KAN2, UBC10, AT2G36970, AT2G47820, CYP76C6, MYA1, AT4G31265, AT4G10940, AT4G14149, AT5G16590, HSP93-III, emb2737, CEV1, CHX12, AT5G26840, AT3G13140, AT3G44770, AT1G35710, AT5G52430, ACD1-LIKE, AT3G11850, ROF1, OTS2, AT5G35207, AT1G09440,
AT3G11325, AT3G43970, MCM5, AT5G09460, AT1G31370, AT1G73350, AT4G01515, AT5G67610, AT5G22180, FRU, AT1G55830, AT5G62580, AT4G38350, PAA2, RAC6, AT3G11120, AT5G58520, AT3G46920, AT1G20740, AT2G47410, AT3G23600, cpHsc70-2, AT4G35110, AT3G51340, PRORP3,
ALC, AT5G37445, AT4G25320, AT4G17610, AAE1, ATSERAT3;1, AT1G73130, CYP84A4, AT4G29415, LYM1, AT4G33760, AT4G17240, AT4G03165, AT3G62940, AT3G25221, AT3G58347, AT4G10230, AT1G12460, AT3G15160, AT1G77270, AT3G10240, AT5G20660, STP4, ATR1, AT3G60510,
ASHH4, PAO5, AT4G28160, AT3G27555, AT4G07945, SE, AT2G24160, AT3G59290, AT1G48900, TADA, AT4G32420, AT3G57210, AT3G06390, HK3, GLB1, AT4G24610, PGN, AT5G01170, AT2G04305, ARI14, AT2G41705, AT1G58025, AT2G48075, AT5G59190, 4CL2,
AT5G47928, GPAT5, AT3G27490, AT3G22600, AT4G27580, AT3G23570, EMB2016, AT5G41330, AT3G07660, RAPTOR1, BRH1, AT3G42545, AT3G06335, AT5G12070, SPI, AT4G13550, RR2, AT4G22785, PHO2, SULTR3;2, AT5G25640, ERH3, PXN, NAC076, RSZ22,
ABCC4, AT1G76670, HDA15, AT4G39050, AT5G02730, AT3G10915, AT1G29560, AT4G11670, AT5G15700, FRS11, AT1G57790, SAMC1, AT4G11655, AT4G06538, AT5G13548, AT5G31807, CIP1, KDR, AT4G38495, AT3G04640, CYP71B37, AT1G29025, DREB2A, AT4G30993, AT3G18720,
AT3G07140, NTMC2T5.2, AT2G31290, AT2G46050, EMB2773, AT1G42150, AT5G47350, AT1G80440, AT1G15810, ARA7, PME5, LBD31, KING1, AT4G33810, AT5G20200, IRX6, VPS60.1, ATG2, PGL2, DOF4.3, SWEET10, AT5G48370, CSLG2, AT5G12420, JAL34,
AT5G65015, AT1G24657, TCX2, ABCG13, AT2G33490, AT3G21140, AT3G54980, DER2.2, AT3G45620, AT2G35736, AT5G60530, AT3G59210, AT4G03380, NCS1, AGO4, SAP7, AT3G20280, AT4G15730, PORA, AT1G55675, AT3G08990, AT2G28280, AT3G20300, AT5G24940, CYTC6A,
AT3G42557, AT4G12680, AT2G44010, AT3G25670, AT1G74150, AT2G02910, NADK1, SAT32, AT1G68820, AT5G49750, AT1G48090, ATAF1, VIM1, AT4G02760, HB25, AT3G59695, AT2G25670, MED21, UBP26, AT4G39830, AT5G31821, VLN3, YSL5, LNG2, AT5G57370,
GAUT2, BAM7, AT3G24460, AT3G23020, AT5G27240, CYP86C2, AT3G53400, GPX5, AT1G26270, AT3G59180, AT1G48890, AT2G22426, AT1G52660, AT4G15860, AT1G06515, LSU2, AT3G51580, VSP1, AT2G28230, CPK22, PGP10, AT3G60150, AT1G13920, AT3G50337, AT5G55505,
AT1G63810, BIM3, AT5G07800, AT1G45140, ATHXK4, AT4G33080, emb1417, XXT5, EMB1691, DRD1, AT4G14970, AT3G62580, AT2G11820, AT5G01160, AT2G09840, AT5G54920, AT4G00695, AT5G15400, PAS1, VHA-A3, AT2G32710, AT4G37820, AT1G06420, AT3G01322, AT1G64130,
AT5G06970, TIL2, AT3G11720, AT3G58130, PGR7, NIA1, AT3G58795, NF-YA7, AT3G59940, LTI78, PP2A-3, AT1G05220, AT5G15710, EXL4, AT1G52530, RXF26, AT2G27580, AT2G38646, AT3G06170, AT1G50732, KNAT3, AT4G31190, CYP87A2, MAP70-2, UBC11,
AT4G23950, ELF5A-3, CYCD1;1, AT5G67490, AT3G42047, AT5G48750, AT2G27850, AT1G11270, AT2G04220, AT1G28570, AT4G30050, AT3G13227, AT1G43140, AT3G44425, AT1G15630, AT5G23520, AT4G15890, AT1G17232, DET2, AT5G55460, ACR4, AT1G03540, AT3G52500, AT2G10950, SBT4.12,
PRXIIF, AT4G03820, AT1G61050, WRKY31, AT2G15760, La2, AT2G32235, AT2G41945, AT3G46760, PREP2, CID8, ACR5, MYB84, MCM3, AT5G14140, AT1G21326, AT3G01560, COPT3, FIP1[V], AT1G67130, SDD1, AT2G31370, AT3G10750, AT1G31900, AT1G27090,
AT1G73430, PAR2, CYP71B6, ADG1, AT1G06240, AT5G50120, AT3G44006, AT4G09432, REP, HBI1, AT4G05460, AT4G34140, POR, PUR4, AO4, AT3G58380, AT3G06280, AT5G63700, AT5G53480, AT3G26950, AT3G01890, AT1G44920, AT5G04420, AT1G64850, PAL4,
AT3G47130, AT3G13432, AT1G68600, AT2G31990, DEG14, AT2G39580, XPB1, UTR2, AT5G59250, AT1G19660, AT5G58100, GATA5, RTFL21, B70, AT2G19210, AT4G32250, EML1, YLS7, HIR2, AAT, AT2G37840, AT3G61310, HSL1, KIWI, AT3G45880,
MKK3, PRR5, AT2G41820, AT1G68430, AT2G12400, AT1G21580, AT3G55060, IRX9-L, AT3G60380, AT3G29150, PDK1, AT5G53620, AT3G02330, SK3, AT1G28591, AT2G26270, RABA4C, HCF136, AT1G72820, FBA5, LSM6B, XCP1, AT5G38080, AT1G03670, AT5G28740,
PGLCT, MUG2, AT1G06500, AAE18, SERPIN1, AT1G16170, ABCG34, AT1G55840, AT1G22600, GSL04, AT1G27120, AT3G61670, TRN1, emb1138, AT1G51520, CIPK23, AT5G49400, AT4G18596, OBP2, AT3G26130, AT1G13630, CUL3, sks14, GER3, NAD-ME1,
SRF2, AT1G68780, HEMG2, SMZ, AT2G17000, BBX17, DRT101, AT5G22820, AT5G15581, AT3G20555, BUB3.1, AT1G11950, ABCG39, 3BETAHSD/D2, AT1G11145, AFH14, AT5G14470, RPA32B, TOC75-III, WPP3, AT1G74270, AT1G07300, AT5G58570, ICE1, ABCI15,
AGD15, KTF1, AT1G37999, AT1G57810, BZIP27, AT4G38410, SETH5, LIP1, AT2G07160, AARE, AT5G21960, AT2G34700, AT1G16960, AT1G13720, TLP10, AT1G47820, AT5G36000, AT1G51820, ARF8, GlcNAc1pUT1, AT3G12860, AT1G32030, AT5G06278, AT5G17960, ABCF4,
AT5G17360, AT3G43270, AT1G56290, AT5G55040, AT1G14455, AT1G79090, MYB43, AT3G05193, GATA9, AT1G80570, AT1G11060, AT3G08750, AT3G60860, AT2G19920, AT5G04710, TWN2, RR20, AT2G43140, AT4G38380, AT5G60285, ABS2, AT3G54880, CNGC7, GH3.1, AT2G05750,
AT5G24775, ABCG40, DIC2, AT3G22183, AT1G68160, COBL7, AT3G59750, UBC7, RS41, AT2G31985, LECRKA4.3, GTC2, AT1G14260, HBT, ABCB28, RAD4, AT1G23110, AT3G51690, QWRF6, AT1G36732, AT1G74580, AT5G24750, NHX2, AT5G02850, AT1G01450,
MSH5, AT5G47150, AT5G53590, ROP1, AT3G53890, AT2G14700, AT1G61690, AT5G55896, AT5G05020, AAPT1, AT3G55050, AT1G06250, AT3G59570, AT3G27520, AT1G22670, AT1G24010, AT2G39415, AT5G10650, AT1G04171, NDT1, CCC1, PIP2;5, BIN4, AT1G18950, MRD1,
AT2G47640, AT5G27945, AT3G03400, EMB1025, AT3G50651, UBQ7, 3xHMG-box2, AT1G60630, AT3G56130, NRPD1B, AT5G49430, KEU, BLH1, ckl8, AT4G33400, AT5G27410, AT5G54910, TMT3, AT5G42910, RAB7A, GAPA-2, AT1G10417, PTAC12, AT5G45170, SRF6,
AT2G20100, AT2G07811, CAX4, AT5G45428, PS1, AT5G49060, RDR2, AT3G21480, AT1G16270, AT3G19870, UGT73B3, AT5G18700, AT1G65500, PERK8, AT4G16910, HIPP20, AT4G20210, AT5G04120, ENDO2, AT5G08139, AT5G45475, CRF10, AT4G23840, AT5G24070, AT1G58040,
AT5G08570, PDS1, AT1G12775, RPB5C, ASP1, DEX1, RBL6, NRPD4, AT4G16060, ABO5, AT5G03285, AT5G25790, AT5G49920, AT5G52180, AT1G75560, AT3G12640, AT2G38025, AT5G46070, AGY1, PAN, AT5G24620, ATCS, ABCC3, IBR5, AT1G31300,
AT2G32760, AT1G05835, LACS4, MOP10, AT1G13050, AT4G19460, AT3G04750, AT2G46250, ABCG41, TT4, AT3G19340, AT2G15980, AT5G35940, AT1G09730, SPS2F, AT1G69570, ZTL, AT1G72500, AT3G15690, AT5G24165, AT4G24030, AT4G16460, CYP78A7, AT3G12970, AT4G09040,
AT2G22350, AT5G28926, AT2G36950, PLSP1, AT5G13917, TRM4, BBX8, AT3G07150, AT4G03873, CYCB2;2, AT5G43820, AT1G73655, AT5G62900, AT1G77800, AT1G64628, CTEXP, IDH-VI, RHM3, AT3G16600, AT3G61960, OST1, AT5G15280, BETA-TIP, AT5G44150, SK41,
PMS1, SAC9, AT3G59630, AT3G54830, AT1G55030, SD2-5, AT4G10000, AT2G36200, AT5G02910, AT2G27740, ELF4-L2, AT2G25690, AT1G10640, AT5G44286, AT1G04000, KUP3, AT4G03800, AT2G20690, EMB2771, AT5G04080, AT4G12065, AT4G35430, AT2G14420, RABA3, AT4G33280,
AT1G74790, PH1, RGP5, AT1G69250, FKGP, EIF4G, HO4, RKF3, SMC2, CYP702A7P, IMPA-8, AT3G22270, MYB82, DDI1, MET18, AT1G64572, AT1G80865, AT5G13970, AT5G45490, OFP10, AT3G06640, AT3G13965, AT3G51470, TPL, AT2G34150,
AT5G67340, AT2G21237, AMS, PARP1, MIR860, AT2G41160, DRP4D, emb2410, AT5G10110, AT5G52480, CALS1, AT1G10320, AT3G53965, AT1G71866, AT3G61660, AT1G53190, AT4G23440, AT1G70900, AT3G23940, SEP1, AT2G45540, EMB2730, VEL2, MIR862, AT5G38380,
AT4G13245, AT1G79420, TAS1C, AT1G78850, AT4G14190, SDN1, PUB14, AT5G43030, AT5G04460, AT5G19500, AT3G66654, SCY1, GRF3, PLL1, KICP-02, AT1G48490, FBL17, MAP1D, SAP10, ACS4, SMG7, ERF15, TRFL6, AT5G11820, AT5G66660,
SMO2-1, AT2G42330, AT5G64220, scpl33, IDL3, MIR164c, AT3G61678, AT1G65010, AT5G11360, AT1G78880, AT2G40050, AT3G15115, Cand3, AT5G04320, FUC95A, AT3G17260, GSTU15, ABIL1, AT4G19633, AT3G58250, AT3G44130, AT3G48960, AT1G56140, AFB5, NARA5,
AT4G26390, HMA1, LTI65, NF-YA8, AT5G52530, AT4G19500, CDKB1;1, AT1G21280, PFN2, AT5G45410, PAE2, AT1G64600, AT3G42280, AT2G06390, TRM15, AT4G15240, EIL3, EMB2217, AT1G04985, AT5G41835, AT1G08040, AT1G06010, AT3G54760, AT1G62950, AT5G27230,
GA3OX2, MPK20, CYP86A2, AT1G74770, MORF1, AT4G26980, AT2G46560, AT3G08636, AT5G45240, AT3G21295, AT3G10720, AT5G48020, AT1G31485, Hsp89.1, UGP3, AT5G41800, AT5G39970, ALY3, AT5G53048, AT1G47330, CHR23, ADT4, MT1C, AT2G25737, AT5G23575,
AT1G10310, FLP, AT1G77230, AT1G22230, TAS2, SYN3, AT4G06592, NF-YB2, AT4G17270, HAG1, AT3G18180, AT3G26235, AT2G04280, AT3G25030, AT1G47765, AT5G05990, AT1G27900, AT2G45530, AT3G58050, AT2G14840, AT1G32880, AT5G04090, UBC22, AT5G09461, HAC4,
WRKY24, AT1G45248, RL1, AT1G20100, XTH12, AT4G03460, AT5G13940, AT5G18340, AT2G15160, CIB5, AT2G04680, AT4G28380, AT1G06580, GSTF10, AT2G01820, AT5G28996, AT3G44650, AT3G46810, CRCK3, CDF3, AT2G10802, CRK29, AT4G02030, AT2G17920, AT2G10340,
AT5G58610, SUS1, AT1G31870, CESA6, SNOR108, TLL1, AT1G75860, AT3G22180, AT5G09463, GTL1, AT4G38760, AT3G46658, AT4G12870, ARF19, AT5G57960, AT4G26130, MAF5, AT1G04910, CDC20.4, XTH28, AT1G72410, AT2G35859, AT3G10970, MGP3, AT3G11964,
AT3G57060, SBE2.1, VIIIB, RTL1, EMB2279, AT5G14710, AT4G35130, AT5G63690, AT1G07520, ATAF2, NRT1.1, ILP1, AT4G22050, NUDX14, AT4G12830, LPD1, AT2G20970, AT3G54440, AT5G18790, AT3G14475, CAM7, CPK26, IBM1, AT1G09330, AT3G29778,
AT4G17470, AT4G39060, AGD5, AT1G26580, NF-YB3, AT1G36940, AT5G62627, AT3G48660, COQ3, RAD23A, AT3G13898, AT3G63220, AT4G08375, AT3G46990, AT5G06470, STRS2, ADS1, AT5G35111, AT4G00610, AT1G13510, AT3G10185, AT5G51670, THO7, GCS1, AT3G09035,
AT1G75720, AGP18, AT4G36530, AT2G05360, AT2G35050, KIS, AT1G54260, AT1G70518, SPA1, CPISCA, RRTF1, AT3G06470, TPP, AT5G62930, RH36, TMN1, AT4G17483, TES, ATG13, AT3G60910, AT1G08590, AT5G47460, CRK3, CAB3, AT2G28330,
GLR2.7, AT2G36402, AIB, RTV1, CKA2, AT2G47310, AT2G38890, AT1G33020, AT1G21920, AGL26, AT4G04200, AT3G60210, AT4G26990, AT1G46554, AT1G34060, AT3G19055, LIL3:1, AT1G54923, MSR1, AT4G32240, AT1G71180, AT1G68905, GRF10, DCL2, AT1G65830,
MKP1, AT3G58470, AT5G16380, AT1G65180, ARC5, NSH3, AT1G67035, MYB64, AT1G42250, INT4, AT5G22760, AT4G19452, AT5G08320, AT1G54310, AT2G40350, KEA2, ECHID, AT4G09430, QRT2, AT5G15810, AT4G25845, AT1G16858, AT3G45830, AT4G11270, AT1G27210,
PERK5, CYP72A7, AT1G72760, FH3, AT5G24740, AT5G24220, ISA1, AT1G11925, CCP3, KAC1, AT3G54970, PMP22, PLIM2b, ABCC2, AT4G30990, CYP735A2, ALG12, ABCC1, AT5G63930, AT2G24360, AT1G63740, AT3G56320, MC4, RPL23AB, AT3G43652,
HSF3, TOM20-4, NQR, CFM2, GG1, AT5G65240, AT1G71240, SDG2, AT2G18150, AT2G20635, AT5G48130, UBQ9, GTA2, AT3G26350, AT1G42570, AT5G64710, TPC1, MEF9, AT5G09560, AT3G21210, AT1G05960, AT3G23690, NMD3, AT5G20030, AT3G13070,
CUL1, GRF4, AT5G60320, AT5G18220, AT5G61470, AT4G28800, AT1G07480, AL2, APPB1, AT4G13060, WRKY71, AT2G16900, ARP6, AT5G24760, AT2G25480, SYN2, NAC069, MES14, ftsh3, ECA3, AT5G61920, GDH1, AT2G34050, AT5G28150, ARC6,
CDKB1;2, AT4G25885, AT1G74010, SPS1F, AT4G12700, AT4G19980, AT1G55750, AT3G05165, AT4G01290, AT3G26730, J2, AT3G59765, EMB2761, AT3G06950, MIF2, HKL1, AT3G07620, AT5G21070, ALA2, AT1G23000, U2A', SCE1, AT3G24530, CYP82C4, SPL5,
AT2G43770, AT2G41225, AGL99, MUG8, ERD1, AT1G77370, AT1G75980, AT1G34560, WIP5, ABCB20, RUS6, RCI2A, PRMT7, GSTU20, AT2G46810, EMB2795, AT1G52565, AT2G21920, AT2G38370, ACC1, AT5G47030, AT3G48020, AT1G30921, ProT3, AT5G58680,
APK1A, AT1G80810, SIG2, RCA, AT3G03990, AT1G21651, BLOS2, AT2G34310, AT2G36240, AT3G51140, WRKY12, PHV, AT1G02370, AT3G26134, ILA, CGL1, APC3, AT1G34220, VPS45, VIN3, AT5G52140, CLPX, UBP3, DAR4, AT1G65950,
AT2G39360, AT5G63070, AT1G60000, AT5G25310, AT3G57310, AT1G29630, LSH5, AT5G03550, AT2G33830, AHA10, AT4G20790, AT2G34380, AT1G51410, PSBQ-2, AT4G25160, SGT, AT4G33865, AT5G40490, UPM1, AT2G25790, AT1G56418, AT3G43930, AT2G01330, AT2G38000, AT1G53770,
AT1G75730, AT5G08450, AT1G23780, RFC1, AT4G14165, AT1G76660, PDIL1-3, AT3G05430, MAN6, AT5G15680, AT1G43690, SAHH2, AT1G18610, PYR6, AT3G43110, AT2G31110, MNS1, sks12, AT1G35980, SPL15, DHAR1, AT3G14172, KAO2, AT1G80510, HBP1,
CPK13, MLH3, ATVPS33, AT4G08430, AT4G19645, CYCA2;1, AT2G32970, EHB1, ABCG14, AT3G07480, AT2G19230, RHON1, PSB29, LHT1, BLH6, PRMT4B, AtIPCS2, AT1G50730, ATL3, SUS2, ABCA9, AT1G48450, AT1G61165, ARGAH1, SPL14,
AT3G02900, AT4G15075, RSH3, AT1G48960, IQD11, AT5G17510, PR4, AT1G17360, AT2G36410, AT5G61950, MLO5, AT5G14650, AT5G53140, AT2G44525, UBC6, BAM2, AT2G45870, GEX2, AT1G29120, AT5G04853, AT3G27110, BLH7, MSH6, AT4G17360, TET17,
AT2G41178, JAZ12, AT5G63820, AT2G30615, CHX25, AT3G20015, AT5G45085, AT3G01930, ELF4-L4, AT5G33300, AT1G03640, AT1G29880, AT5G58920, AT5G05570, SIEL, AT1G69730, CSI1, AT1G72390, AT3G57250, AT3G55470, AT1G54550, MIND, RIK, ACR3, AT4G39130,
AT2G39750, AT5G13980, RLP13, AT1G80360, CKX2, AT5G61880, TET6, RABA4B, AT5G05530, FBH4, PRP4, AT4G31100, AT3G12981, AT2G17150, AT3G22750, AT3G58270, AT3G03080, AT1G10730, ATC, MIR168b, AT2G34020, AT4G10470, AT2G37030, PTAC3, AT1G50620,
RAN1, CEJ1, CYTOSLEEPER, AT4G13495, RSH1, AT2G25570, AT4G25435, AT1G65090, ARK3, AT5G17780, AT3G27860, EMB2719, AT1G64050, ATBFRUCT1, NRPD1A, AT1G16860, MBD4, AT4G12780, AT3G09040, AT1G79710, EMF1, AT3G17920, PBA1, AT1G22250, mtLPD2,
AT1G48210, TK1b, AT1G54610, AT1G04390, MIF3, RH8, NHX8, CYP94B2, AT3G24830, AT4G24175, PAC, APL3, AT4G17690, AT4G03000, AT5G43745, AT2G37070, EOL1, LigB, VAP27-1, AT1G04040, AT5G11460, AT1G49350, AT1G76240, AT1G07330, FAS1,
AT1G71760, AT1G09050, AT5G10740, NERD, AT1G05205, AT4G32620, AT1G31940, ELF9, ORC6, AT5G56730, SPHK2, CESA10, AT3G56330, HAF2, AT1G44835, iqd32, AT5G06520, ABCI19, AT1G13670, GC2, PTAC16, KT2, AT5G52901, DIS2, AT2G27160,
PFK4, TBP1, AT2G17787, AT1G04810, AT2G24660, AT1G70250, ESD4, HAT3, AT2G19530, AT1G75770, AT1G13310, AT4G10925, AT5G23590, PNC2, AT5G19680, AT1G06050, AT2G38730, TAR1, AT1G33250, AT5G62760, AT1G11340, AT5G13620, AT2G30930, ADH1, PI4K GAMMA 1,
AT4G39780, AT3G46206, AT3G05327, AT5G18130, IMPA-6, RLP46, FZL, MEF3, AT1G07220, AT3G06980, AT5G46170, AT1G50920, AT1G80020, PP2-A15, AT3G17640, AT4G03740, NCLPP7, ESP, AT2G03972, AT1G34510, AT5G19440, AT1G24440, AT2G15320, AT4G25680, AT4G12740,
GR-RBP6, AT1G62660, RPE, AT5G38275, AT3G23180, AT4G30410, AT3G13630, GLR1.1, SPK1, AT2G02170, NLP7, AT3G16310, AIRP1, AT2G31740, AT3G42450, AT3G25660, AT5G07020, AT4G22990, AT2G44530, PUP16, MEI1, AT2G42470, XTH5, HK2, AT1G06790,
AT5G26740, AT2G13110, HST, PAPS2, AT1G36320, EMB1144, AT1G44020, ARFB1B, PLDALPHA2, TAF14, IMS1, EMB1030, AT4G30100, SQS1, AT3G27416, AT3G16180, AT3G51110, XIH, AT1G74940, AT4G23000, AT3G59020, Hsp70-15, UTR6, SDH2-1, CPSRP54,
AT4G00500, AT5G08480, AT5G56350, AT1G49580, cPT5, ABCA6, AT5G49301, AT5G25270, emb2411, AT3G23880, AT5G46720, FAD6, PGM, AT4G19520, PPK1, XXT3, AT1G21800, AT2G26790, AT3G15350, AT3G53560, MEO, AT2G45910, AT5G34870, XBAT31, AT5G24010,
DIR1, CYP94B3, AT1G10750, LSH10, RPA70B, VCS, AT1G70630, EXPA20, NDPK1, TPS04, Tic20-V, AT3G14670, AT4G23470, ACS12, AT4G32670, AT2G06040, AT3G21330, ATSYTF, AUD1, OXA1, AT5G14210, AT5G57815, AT3G53600, VCL1, AT3G20010,
AT1G68440, TRM9, AT2G31710, AT1G30640, AT4G28870, AT3G12950, AT5G47420, UBP2, AT3G22100, AT5G16280, AT3G11490, AT2G27610, AGL21, CIPK15, AT3G30835, ASHR2, ATSAC1B, RR14, AT5G50180, HB26, AT3G01810, AT5G57790, MAP70-4, WRKY72, AT5G43570,
AT3G43870, AT5G50420, PKT4, AT1G43910, AT4G35690, AT1G65130, AT5G40250, MAKR3, FP3, AT5G23900, BCAT-2, AT3G24710, HB32, AT3G61111, AT1G24580, AT1G53780, AT2G34585, AT5G12190, ERF1-2, AT1G09820, SWA1, SYP51, AT4G30170, AT4G22980, AT1G15415,
AT5G67350, DR4, AT4G39270, AT2G28426, AT5G28145, AT5G43930, SPL1, EXO70H2, AT2G19550, AT2G24255, AT1G52060, IAA34, AT3G04140, IPT4, AT2G15560, PUR5, AT2G34370, GH9C2, HIK, AT2G07704, AT4G30975, FAR5, AT5G55830, AT2G11730, AT5G60590,
AT3G59320, AT2G24110, AT4G00590, AT1G26690, AGD4, AT2G01690, AT5G58280, FUS5, AT1G01920, ZIGA4, AT5G56140, AT4G25370, AT4G22790, POLH, ATK5, SULTR4;1, AT1G20230, AT2G37780, NAC016, AKR4C11, QRT3, AT3G56300, AT3G48210, AT3G48120, XI-I,
AT1G02740, AT4G14120, AT2G39300, AT5G48570, ABF2, AT5G15010, TCP16, AT1G19840, RXW8, ALKBH2, AT1G16750, AT1G21440, AT1G76460, AT2G29510, SAP5, BRIZ1, AT5G17180, AT4G19970, AT2G06560, YAO, AT5G34852, AT5G19760, AT4G19080, AT5G13760, AT2G43800,
AT5G24557, IDD1, WRKY60, MAPR3, AT3G47875, TPS3, AT3G46770, AT1G79540, AT3G49350, AT4G36550, AT4G02880, HMGB3, BZIP61, AT4G31570, AT4G28940, APRL6, AT4G03340, ELF6, RLP33, AT2G21500, AT4G33490, KCS20, AT5G01015, AT1G24095, CALS5,
AT3G20350, AT3G24506, PUR2, GER1, EMB2729, AT5G55400, AT1G51790, AT3G47660, AT1G63660, SCAR2, AT1G64510, AT1G67210, AT2G12040, ZF2, NOI, PLA2-DELTA, AT2G06822, AT4G35295, CHR4, RECQ4B, WPP2, SD1-13, GMI1, ABCD1, QS,
AT1G68700, AT1G10050, AT1G18830, LYM3, AT5G63020, SMO2-2, CYP96A12, NAD-ME2, AT4G24710, SFGH, AT5G56610, SIS3, CSN5A, AT1G60200, AT3G63210, HA1, BST1, DMS11, SCRM2, AT3G44330, GRF9, CPL5, AT3G28170, CRK33, AT5G59690,
PHYLLO, AT2G29670, AT1G12290, AT3G02530, AT1G36992, AT3G17090, bHLH071, YDA, AT1G55790, AT2G04865, AT3G28850, AT1G03340, RGLG3, AT5G56990, AT2G11190, SPT, AT1G76440, AT5G49280, AT4G14746, EMB3103, ERL2, AT4G29390, DOGT1, AT5G20080, SEC15A,
QWRF4, RALFL29, FUG1, LACS6, AT1G23700, AT5G16130, AT4G08190, DAU2, AT3G44716, AT1G28040, AT1G27550, AT1G73380, AT1G56020, AT1G49700, AT3G45443, CPN60A, PRE1, AT2G24780, RIP5, AT2G28540, ABCG30, AT3G32930, AT3G29255, AT2G29040, PGSIP5,
NADK2, CLPR4, XID, AT5G09462, WRKY66, AT3G04300, AT1G09980, AT3G04480, AT3G13980, AT5G18640, AT5G08600, AT4G26290, AT3G54040, AT1G09390, PHB, AT1G75640, AT2G38160, AT1G79190, AT3G60328, DIM1A, ROPGEF8, AT1G70620, AT4G22960, AT4G32750, PAP13,
B160, BGLU27, ALA1, AT4G39985, AT1G34270, AT1G27570, AT1G66760, GI, GSL03, LUL3, AT5G48530, MSRB3, AT5G11650, AT1G53200, AT1G34420, OZF2, AT2G22610, AT2G24650, AT3G58410, AT3G52860, CYP707A3, AT2G02840, AT1G29710, PIP5K3, AT3G52030,
AT3G08960, AT1G42450, ACBP1, EDM2, AT4G10490, AGL101, CYP71A20, HB22, AT1G27850, AT4G06567, PLP3b, AT3G14160, GCT, RS2Z32, AT5G02690, CHX26, CIP7, AT2G36690, GAMMA-ADAPTIN 1, AT2G24670, SAP, SHV3, ABCB12, AT5G09711, RLP3,
AT2G31130, QSOX1, AGL105, AT1G23100, AT1G74510, LTPG1, AT4G06572, ML4, RWA1, AT2G13975, LYK3, HYL1, AT3G54630, PRA1.C, AGO2, AT2G17710, SHN1, AT2G39590, RLP19, AT4G19430, AT2G19390, AT3G57160, AT3G24929, J3, AT2G01372,
PHS1, SDG4, CYSB, AT5G03390, ROPGEF1, AT2G32070, AT2G36580, AT5G57400, MBR1, AT4G22545, AT2G36090, APL4, pde194, EMB2799, AT4G34065, HOS1, AT1G73610, AT5G08540, AT4G31310, AT1G09460, AT4G37095, AT3G05270, AT4G30020, AT5G08630, AT2G25720,
AT2G42310, AT1G18900, BBX13, AT1G68490, AT2G20142, AT5G10910, CYP72A13, AT3G45420, UBC2, AT5G25550, PDIL2-3, AT5G13140, AT2G17064, AT1G72900, AT5G38650, AT3G08505, SYP41, MAP65-5, FBX2, AT4G25870, AT3G59200, AT2G47690, EICBP.B, AT4G25150, OEP16-3,
AT3G20730, AT2G24990, AT1G02990, AT1G50190, PDE329, AT1G11090, NET2D, CTF2A, AT2G03470, AT2G44760, AT2G24683, YSL4, ECT7, TRM30, AT3G55840, AT5G40340, TUB6, AT5G49120, AT1G06100, GMII, DEK1, AT3G54290, AT4G16240, AT5G53588, AT1G58110,
AT4G12750, iqd2, AT5G61445, AT3G29430, AT4G02740, AT2G32750, GLR2.5, SDS, AT2G31440, AT3G58280, TET3, AT3G46730, AT5G11240, EXGT-A3, AT1G30960, AT3G44060, AT5G44900, CHR8, AT1G48640, AT1G69360, AT5G26850, CIP111, GRF6, RPL18, AT2G42460,
AT1G05910, AT1G67865, AT4G36130, SNL4, GTG1, CID9, AT3G10880, SRG3, MYB3R-4, NAC032, AT2G32640, AT4G38340, AT5G51630, AT2G33400, AT2G28440, AT2G25565, NBR1, HAOX1, AT1G07702, AT4G13215, UTR1, AT5G38760, EML3, AT2G18900, ATMAP4K ALPHA1,
ABCG10, EXO70B1, AT2G25560, PDIL2-2, AT2G18100, AT5G58020, ATSRL1, QRT1, AGL33, AT1G72700, PHB1, AT1G11125, AT1G47470, AT2G25800, AT4G20150, AT4G16380, SHH2, Phox4, AT5G47940, AT1G04210, HAC5, MGP, AT4G13970, AT2G48060, AT3G01516,
SK13, MYB105, AT2G26230, SETH2, chr31, AT1G47578, AT4G24830, TET16, AT5G64855, SBT3.12, AT2G36854, AT4G21950, AGO9, UMAMIT37, AT3G26380, NAC003, AT4G31810, AT1G18700, AT3G14190, AT3G43833, BLH5, AT2G19280, AT1G33230, AT1G06475, NTMC2T6.2,
HUA2, GDPD4, YUC1, ELM1, PHOS32, AT1G50590, GC1, AT1G26620, AT1G11410, AT4G07990, AT3G26850, AT2G22690, AT3G14452, AT5G11130, ARA1, AT2G13970, AT1G06070, KUP5, AT5G23890, SDG37, AT3G01710, AT4G18950, TAF15b, AT2G02061, SPPL2,
RecQl3, AT1G44125, AT5G66950, MTM1, AT2G30105, AT4G09640, AT1G03050, CSN6B, AT5G33370, AT2G41445, RPT3, AT5G12980, AT4G05380, AT5G40520, AT1G51745, CYP77A5P, AT1G72270, WOX13, AT1G06265, SHM1, FY, AT5G38490, LEW3, AT4G19800, AT1G75590,
AT2G04740, CNGC18, 3BETAHSD/D1, CYP86C1, AT2G27630, AT4G38940, AT5G04730, AT5G51470, AT2G14095, CYP98A8, LPR2, MCCB, AGP24, NAC017, MYB65, AT5G40880, AT5G24735, AT3G06210, AT2G42710, GSO1, EMB1674, AT4G33740, DREB2C, AT5G07640, SSP4,
AT4G23860, AT3G06920, BGL2, AT3G02590, AT3G09730, CSLD5, AT1G19415, AT5G13380, BON3, AT5G17980, AT3G05230, AT3G50380, GT18, MDHAR, AT2G01130, AT5G20610, AT3G22050, AT2G34300, GAD5, AT5G63550, AT1G69400, AT2G03140, AT1G59880, PP2-A13, AT3G58940,
AT1G01115, AT3G60310, mSFC1, emb2739, AT2G47090, AT1G09660, AT5G15570, AT5G47430, MSL3, FRS3, AT3G13020, GA2OX8, AT5G61290, AT3G44050, AT2G30710, ENODL8, BSK4, AT3G12545, AT4G08351, AT1G79120, AT5G06370, SPL11, EDR2, AT1G29355, AT4G11100,
ATGRIP, DPA4, SHA1, AT4G18150, AT3G11760, AT5G50170, AT4G14990, AT2G36560, AT2G33090, U2AF35B, AT3G58540, RTM2, ROPGEF3, AT4G08510, AT5G55440, COL5, LSMT-L, MIR156c, AT1G50410, GRF7, MGT10, AT3G19780, PAR1, AT5G08230, ECT5,
AT5G55530, PGSIP4, EMB2656, AT1G26170, AT3G14580, AT1G61688, AT1G09812, AT2G24020, GAD4, AT4G28890, SVB, AT3G48344, AT5G38070, AT1G69252, SEC10, NMNAT, SUVR5, TCP2, AT2G24760, AT1G03940, AT2G47720, AT4G15720, AT3G13857, AT2G34930, AT5G41020,
AT4G16140, AT5G53340, AT1G10400, NUC-L1, AT5G08090, NP3, EME1B, FLA13, LUP2, RAPTOR2, QC, AT1G49920, AT5G37310, AT2G21520, EB1a, SUN2, AT2G40570, UGT76D1, NAI2, AT4G03100, AT1G66130, RLP48, EBF2, AT4G34881, NADP-ME2,
AT4G10720, CPK20, AT5G62240, AT2G16460, FRS8, AT3G11990, ftsh9, RP1, AT1G60060, AT3G57580, AT3G41761, AT5G18362, LBD7, AT3G28500, AT5G05350, AT1G18980, AT1G65295, AT2G25830, AT3G62930, AT4G26410, AT5G33382, AT1G14910, AT1G18360, AT1G63110, AT4G33310,
TIP1, IPT8, AT2G04300, AT1G09490, BIG, NOL, AT3G26470, AT4G33590, RLP2, AT2G42700, CHLI1, AT1G11710, RECQSIM, AT5G02940, SUA, PME38, AT5G22440, AT4G07324, ATG8F, AT4G30060, S6K2, AT4G39140, MEF7, AT2G31010, AT2G46308,
ACBP3, AT4G32915, AT5G44010, CB5-C, CBL, PGR5-LIKE A, AT5G08270, EMB2777, MAP70-5, J8, AT5G41630, AT5G09880, PGSIP3, AT3G58570, CDS4, AT1G05670, CAX1, AT3G60520, AT3G28280, AT5G01881, AT3G57480, AT1G80690, AT1G16630, ADA2A, AT4G10430,
ARF4, AT4G11550, AT3G15120, AT3G46375, ABCA12, AT1G27060, AT5G65480, G2484-1, AT1G33709, AT3G57400, AT3G24490, AT1G01225, AT1G58007, AT4G04180, AT1G56210, CYP705A30, AT3G01085, AT5G04060, PPL1, AT1G23230, AT5G06110, AT3G62455, AT1G58248, STP9, AT5G66607,
FaTA, AT5G04050, ELI3-2, EDA30, AT3G42050, PREP1, AT3G04500, AT3G29776, MAF4, GH3.17, ACHT4, AT1G12310, AT2G40008, PUB26, TUB7, AT3G57620, LPP2, AT1G73650, CLV1, AT3G16270, AT5G01760, AT3G21340, ARV1, AT3G33055, AT2G13363,
PEX11C, AT4G25719, AT4G37860, AT1G14600, AT1G06930, HDA05, AT2G43255, HAT3.1, UBQ1, AT1G21065, AT2G42395, VAD1, AT1G09290, AT2G33855
